Disease: Pseudomyogenic hemangioendothelioma
Species: Homo sapiens
Database: Orphanet rare diseases and associated genes
Identifier: ORPHA:673556
Parent terms: is a Borderline vascular tumor; is a Rare genetic vascular tumor

Associated genes (4):
- SERPINE1 (serpin family E member 1): part of a fusion gene, PMID:36803395
- WWTR1 (WW domain containing transcription regulator 1): part of a fusion gene, PMID:36803395
- ACTB (actin beta): part of a fusion gene, PMID:36803395
- FOSB (FosB proto-oncogene, AP-1 transcription factor subunit): part of a fusion gene, PMID:36803395
